HOXD4 (homeobox D4)
Homo sapiens, ChEA3 tissue library, innate immunity

Content: genes co-expressed with the factor in samples of this tissue

Co-expressed genes (300):
HOXD11, OOSP1P1, OSR2, DNAAF1, LRRC32, PGM5, BLACE, RHCG, ANGPTL4, ADAD2, SPSB1, ITPKC, TNFSF9, NIPAL4, CYP7B1, ISG20, RP11-1053O12.1, SOCS1, APOL2, SSTR2, LIMS2, GJA9, MRPS24, ETV7, ERFE,
RND1, FOXF1, EPO, IL27, FFAR3, EFNA1, DEFB104A, GNRH2, ACOX3, KISS1R, SHFL, ADIRF, C11orf96, NOD1, S100A3, RAMP3, RTP4, CDC42EP4, PRODH2, CD40, CKB, PRR5, HIGD2B, FAM186B, NECTIN2,
DUSP2, KRTAP21-1, FAM177A1, CEBPD, OXTR, ARID5A, RPL36P2, RP5-892F13.2, DEFB104B, ISG15, ACOD1, CGAS, APOL1, RIPK1, TMPRSS13, DIRC3, HES4, SAXO1, CA13, GPR132, DHX58, PML, AMOTL2, IL10, ADPRS,
CCL5, SLC25A28, IL15, ITIH4, BATF2, EXT1, RP11-726G1.1, PTX3, TCP10L2, VPS9D1, STARD5, CLCF1, ZC3HAV1, AC010492.5, PXT1, GTF2B, FXYD6, TRAF1, STAT5A, PTGIR, ZBTB42, BAMBI, SNCG, OR7E101P, RP11-12A2.1,
CCZ1B, LHX2, CDCA4, PANX1, IL15RA, CABYRP1, GRB10, GPR42, BCL2A1, ATP10A, ICAM1, ZAN, HAPLN3, RIGI, GBP1P1, TP53INP2, KIR3DP1, SLAMF7, PRDM7, IFI44, EHD1, THAP3, MGAM, OR5J1P, RP11-705C15.2,
TRIP10, KRT8P31, FJX1, N4BP2L1, PHF11, RP11-210H10__A.1, ATF7IP2, IL7, IFI35, SLAMF1, GU182360.3, CSAG1, FSTL3, GU182338.2, HOXC9, BATF3, RNF19B, BATF, ADA, CCDC9, CTNNBL1, RAD9A, TCF7L1, PRPF3, GBP2,
TMEM63B, HESX1, OASL, TRADD, CCRL2, GCNT4, KRT8P42, RDH14, GFPT2, TEX30, TMEM217, FRMD6, TMEM106A, RBCK1, SAMD4A, ARL5B, KRTCAP3, SSUH2, MRPL57P7, OGFR, PHF19, HLA-K, SPATA31E1, STRIP2, RIPOR3,
WNT1, RBM17, HOXD8, RHBDL2, TM4SF4, RP11-574K11.31, STIMATE-MUSTN1, PTGES3P1, CDX2, GCKR, BCL3, THAP2, GATA5, SPHK1, BLZF1, CDC42EP2, HCG4P11, RNF122, SYTL3, RELA, NOCT, HNRNPA1P40, FAM111A, LGALSL, TNFAIP1,
STX5, IGFBP4, BLVRA, TNFAIP8, RCSD1, RBKS, PCED1A, BANP, HLA-F, RP11-465B22.3, AANAT, CDCA4P3, IL1RN, HERC6, EZH2, TGM7, TNFAIP2, CFHR3, HMGN2P46, HES1, STAT4, MICALL1, RHOH, CCNJ, NEURL3,
CCL4L2, RPLP0P2, SOCS2, WBP4, RGS20, ANKLE2, GGCT, GADD45G, PTPN1, SPINDOC, BAG1, ARMCX1, ZNRF1, LTC4S, RUMY1, C19orf12, RP11-136I13.1, CIMAP2, GPR17, TDRD7, CHMP4B, SYDE1, GATA6, UBE2S, ANO7L1,
PARP12, PRDM8, CTD-2521M24.13, RP11-234B24.6, RP11-820K3.2, MASTL, NCOA7, ADRB2, CTHRC1, MMAA, RP11-12D5.6, PALS1, CSAG3, ATF5, NKX3-1, RP11-666O2.1, SCN1B, KPTN, TRMT44, DSTYK, RBBP8, SLCO3A1, LCP2, CECR7, HPN,
MAPK11, BAALC, TMEM62, MOV10, LY6K, IFIT5, CCL4, GCH1, BMP2, TEAD4, FPGS, DLL1, RPL6P9, C1orf21, TNIP1, TRAF3IP2, DYRK3, ZNF277, LCN6, MAD2L2, ACSM5, CCDC71L, DDX52, CXCL11, RP11-626A5.2
